# pectoral muscle

Organism: Homo sapiens
Source: TISSUES (Jensen lab), knowledge channel; confidence from 1 to 5
Aspect: BrendaTissueOBO

Any of the muscles which connect the ventral walls of the chest with the bones of the upper arm and shoulder and of which there are two on each side of the human body.

Genes annotated directly (2):
- CRYAB (crystallin alpha B): confidence 4, UniProtKB-RC
- HSPB1 (heat shock protein family B (small) member 1): confidence 4, UniProtKB-RC

Identifier: BTO:0000023
Parent terms: is a thorax muscle
